Organism: Mus musculus
Source: singleCellBase
Tissue: Multiple tissues

Markers, PMID 30076102 (2):
Clec4f, Mkrn1

Markers, PMID 32663200 (3):
- Cd79a (CD79A antigen (immunoglobulin-associated alpha))
- Cd19 (CD19 antigen)
- Cd79b (CD79B antigen)

Markers, PMID 32663200 (2):
- CD23
- Cr2 (complement receptor 2)

Markers, PMID 32663200 (1):
NA

Markers, PMID 32663200 (2):
Cd5, IgM

Markers, PMID 32663200 (4):
Cr2 IgM CD23. Ighd

Markers, PMID 32663200 (36):
Hspa5, Dusp1, mt-Atp8, Tuba1c, H3f3b, Plk2, Ubc, Hck, Ppp1r15a, mt-Nd5, Arpc5l, Hspa8, Ikzf3, Pld4, Hs3st1, Vps37b, Tcf3, Pou2f2, Plaur, Junb, Foxp1, Rrad, Gm30211, Sertad1, Eif1,
Pnrc1, Ifi27l2a, Ier2, Cebpb, Samhd1, Blk, Fos, Arhgap45, Litaf, mt-, Nr4a1

Markers, PMID 32949498 (7):
- Cd74 (CD74 antigen (invariant polypeptide of major histocompatibility complex, class II antigen-associated))
- Cd79a (CD79A antigen (immunoglobulin-associated alpha))
- Ebf1 (early B cell factor 1)
- H2-Aa (histocompatibility 2, class II antigen A, alpha)
- H2-Eb1 (histocompatibility 2, class II antigen E beta)
- Ighm (immunoglobulin heavy constant mu)
- Igkc (immunoglobulin kappa constant)

Cell type: B cells, Multiple tissues
Subtypes: CD11B B cells; CD11B- B cells; Organ-associated B cells
Papers: The Transcription Factor ZEB2 Is Required to Maintain the Tissue-Specific Identities of Macrophages | Developmental changes in myocardial B cells mirror changes in B cells associated with different organs | Generation of a p16 Reporter Mouse and Its Use to Characterize and Target p16 high Cells In Vivo
